# PSB 06126

Organism: Homo sapiens
Source: Probes & Drugs

Targets (12):
- BLM (BLM RecQ like helicase): biochemical pActivity 4.65
- ENTPD3 (ectonucleoside triphosphate diphosphohydrolase 3): biochemical pActivity 5.82
- FBXO3 (F-box protein 3): biochemical pActivity 4.75
- FFP: biochemical pActivity 4.75
- KMT2A (lysine methyltransferase 2A): biochemical pActivity 5.1
- MEN1 (menin 1): biochemical pActivity 5.1
- NT5E (5'-nucleotidase ecto): cellular pActivity 6.28
- P2RY2 (purinergic receptor P2Y2): cellular pActivity 5.18
- P2RY4 (pyrimidinergic receptor P2Y4): cellular pActivity 5.06
- P2RY6 (pyrimidinergic receptor P2Y6): cellular pActivity 4.52
- RECQL (RecQ like helicase): biochemical pActivity 4.65
- RORC (RAR related orphan receptor C): biochemical pActivity 4.95
